Organism: Rattus norvegicus
Source: Gene Ontology annotations
Aspect: biological process
Evidence codes: IEA electronic annotation; ISO sequence orthology

Genes annotated directly (1):
- Ppp1r10 (protein phosphatase 1, regulatory subunit 10): involved in, IEA; ISO

GO term: negative regulation of mitotic DNA damage checkpoint
Any process that stops, prevents or reduces the frequency, rate or extent of mitotic DNA damage checkpoint.
Identifier: GO:1904290
Synonyms: down regulation of mitotic DNA damage checkpoint; down-regulation of mitotic DNA damage checkpoint; downregulation of mitotic DNA damage checkpoint
Parent terms: is a negative regulation of cell cycle process; is a positive regulation of mitotic cell cycle; is a regulation of mitotic DNA damage checkpoint; is a negative regulation of DNA damage checkpoint
Regulates: negatively regulates mitotic DNA damage checkpoint signaling
